439 min post first-cleavage Ce
Caenorhabditis elegans, WormBase development annotations

The time period encompassing the 439th minute post first cleavage at 20 Centigrade with respect to Sulston's lineage tree.

Identifier: WBls:0000550
Parent terms: is a occurrent; is a C. elegans life stage occurring during 1.5-fold embryo; part of 1.5-fold embryo Ce

Genes expressed at this stage: WBPaper00040986 (56):
alr-1, ttx-3, nhr-69, ceh-43, egl-5, fkh-4, moe-3, R144.3, nhr-23, pha-4, cnd-1, C50F7.5, nhr-49, die-1, lsy-27, sdz-28, saeg-2, C25D7.10, lin-39, unc-130, zip-8, ges-1, nhr-68, gadr-1, ceh-41,
dhhc-10, mnm-2, madf-10, tbx-8, nhr-171, ama-1, elt-1, tps-2, cdc-5L, eor-1, nhr-25, rad-54.L2, lin-26, pgp-3, egl-27, ceh-6, mab-5, cep-1, elt-6, attf-4, swsn-7, ceh-21, pal-1, myrf-2, ceh-16,
nfyb-1, F21D5.9, rbm-26, glp-1, dsl-1, sup-37
